# ZNF583 (zinc finger protein 583)

Organism: Homo sapiens
Source: ChEA3 tissue library, heart
Content: genes co-expressed with the factor in samples of this tissue

Co-expressed genes (300):
ERCC4, PARP16, ADAT1, TAF1, FRRS1L, SIGLEC14, PSD4, MOCS3, RP11-726G1.1, RP11-586D19.1, SSUH2, ZNF785, ZNF765, DUSP19, KRT15, APOBEC3G, C16orf95, EFCAB11, PTRH1, CTD-3105H18.18, RP11-43F13.1, SASH3, DCDC1, RP11-451G4.2, TMEM191C,
ZNF345, TSPEAR, GTF2IP13, FBXO24, ZNF566, CD101, RP11-212P7.1, KCNJ10, PRELID3A, SLC19A3, CEP41, MDS2, RFLNB, RIMS1, THADA, NOS2P3, ZNF544, KCNC2, MAP1LC3C, PLEKHD1, NAV3, CPEB2, GCNT3, DDX25, WSCD1,
DNAL1, GTF2H2, EPHA5, MAGIX, PLEKHA2, GPN2, TNFRSF9, PDZK1, TRIQK, SEC14L6, OTOA, SLC26A8, NBPF20, FMNL1, ATP10B, CATSPERG, KLF2P4, SDCCAG8, RP11-484L7.2, C12orf76, ACTG1P9, SLIRP, FAM90A24, CCDC125, NME6,
SGK3, EPB41L4A, LY75-CD302, NIBAN3, EVPL, B3GALT1, DNM1P51, ADH4, FAM111A, RPS6KA5, RAET1E, RGS8, RP11-52B19.10, GALK2, TYW5, ZNF585A, AP1S3, MAP3K15, SLC35E3, ISG20, DYNC2LI1, SANBR, FRMPD1, SLC27A5, NTRK3,
UPP2, USP54, TSSK1A, AP003068.18, TULP2, CALML3, MROH8, SWSAP1, GALR1, ACER3, GLE1, ZNF419, ZCWPW2, HMGB1P8, HERPUD2, ZNF439, PRKD3, RPS11P6, KB-1980E6.2, RP11-526A4.1, RIMKLBP2, ANKRD36B, CASP8, LAX1, FUT3,
CFAP74, POLN, ACBD7, RP11-402K9.1, COQ7, AC083899.1, PRDM7, ANKRD36BP2, CLLU1, CPB2, RP11-386I23.1, MPZL3, SLC9A4, SLC7A14, ARSK, TTPA, CCL28, TEX101, SPATA31C1, AK7, RP11-820K3.3, SPATA21, SLC51A, ETF1P2, TAF8,
MYO7A, DISP1, RP11-270M14.1, ELAPOR1, GSDMA, RP13-130D24.1, ABC7-42404400C24.1, HLA-DQB1, KRT18P59, SCML4, RP3-499B10.3, PSG6, AC007551.2, FAM9B, SDR42E1, RP11-1016B18.1, RPL21P135, PNPLA1, TP53AIP1, SGO2, AC008686.1, PDILT, RAET1K, RP11-331G2.6, ARHGAP42P4,
KCNV2, SULT1C4, GFRAL, ZNF556, C4orf36, USP9YP3, PATE1, GAPDHP20, RP11-98P2.1, CKAP2P1, PPP1R26P2, SLC25A38P1, UGT1A10, AGGF1P3, SHC1P2, RP11-294C11.8, RP11-160H12.3, HSP90AA2P, DDX6P2, OR14C36, RP11-28O3.1, SIGLEC21P, OR7D1P, AC009518.2, RP11-15H7.2,
RP11-72M10.8, OR11H6, KRTAP5-5, ZNF33CP, OPN1MW, KRT76, DUX4L19, PKMP5, STAR, CHIAP2, KRT8P11, RPSAP5, FRMPD2B, PCDHA9, RPSAP69, ABCC2, TNRC18P3, ADARB1, OTOG, TDRD12, SLC6A11, CD70, MS4A4E, UBASH3A, ANKMY1,
CSAD, RP11-334E6.2, ZNF440, IFT20, ST7L, CNBD2, CACNA1B, IKBKE, KLK10, VPS9D1, POC1B, AP1G1, TSPAN19, TONSL, TGFA, NFKBIB, PSMG3, DEF6, CIROZ, GNG3, TYW3, MTBP, FCGR3B, SPC25, MUC20P1,
IL1R2, PSTPIP1, SLC38A11, RNF212, CLCN2, GSG1, RNASE10, SLC16A2, MMP8, SMCR8, KCNAB3, MZB1, NEK2, INPP5F, AMDHD1, GCM1, RRP8, CFAP46, LRTOMT, MYL6B, ZNF677, IL7R, INIP, P2RX3, DCAF16,
TRPV4, ZNF253, TREM1, FAM161A, TAOK2, STAP2, ZNF114, VRK2, MANSC1, BRPF1, BMP8B, EEF1A1P4, EYS, TCFL5, MPPED1, TENM1, NBPF26, REXO1L1P, ZFR2, ARHGAP8, CXCL16, ZNF83, MRI1, RP11-345J4.3, MUC13
